Gene set: response to nutrient
Species: Homo sapiens
Database: Harmonizome dataset GO Biological Process Annotations 2015
Description: Any process that results in a change in state or activity of a cell or an organism (in terms of movement, secretion, enzyme production, gene expression, etc.) as a result of a nutrient stimulus. (Gene Ontology, GO_0007584)
Link: http://amigo.geneontology.org/amigo/term/GO:0007584
Set type: biological process

Genes (143):
- AACS (acetoacetyl-CoA synthetase)
- ABCA1 (ATP binding cassette subfamily A member 1)
- ABCG5 (ATP binding cassette subfamily G member 5)
- ABCG8 (ATP binding cassette subfamily G member 8)
- ACSL1 (acyl-CoA synthetase long chain family member 1)
- ACSL3 (acyl-CoA synthetase long chain family member 3)
- ACSL4 (acyl-CoA synthetase long chain family member 4)
- ACSL6 (acyl-CoA synthetase long chain family member 6)
- ADA (adenosine deaminase)
- ADIPOQ (adiponectin, C1Q and collagen domain containing)
- ADIPOR2 (adiponectin receptor 2)
- AGL (amylo-alpha-1,6-glucosidase and 4-alpha-glucanotransferase)
- AHCY (adenosylhomocysteinase)
- AKR1C3 (aldo-keto reductase family 1 member C3)
- ALB (albumin)
- ALDH1A2 (aldehyde dehydrogenase 1 family member A2)
- ALDH3A1 (aldehyde dehydrogenase 3 family member A1)
- ALPL (alkaline phosphatase, biomineralization associated)
- APOA1 (apolipoprotein A1)
- APOC3 (apolipoprotein C3)
- AQP3 (aquaporin 3 (Gill blood group))
- ARG1 (arginase 1)
- ARSA (arylsulfatase A)
- ARSB (arylsulfatase B)
- ASCL1 (achaete-scute family bHLH transcription factor 1)
- ASS1 (argininosuccinate synthase 1)
- BCHE (butyrylcholinesterase)
- BCKDHB (branched chain keto acid dehydrogenase E1 subunit beta)
- BDH1 (3-hydroxybutyrate dehydrogenase 1)
- BDNF (brain derived neurotrophic factor)
- BECN1 (beclin 1)
- BGLAP (bone gamma-carboxyglutamate protein)
- BMP7 (bone morphogenetic protein 7)
- C2 (complement C2)
- CAT (catalase)
- CCKAR (cholecystokinin A receptor)
- CCL2 (C-C motif chemokine ligand 2)
- CCL28 (C-C motif chemokine ligand 28)
- CCND1 (cyclin D1)
- CD3E (CD3 epsilon subunit of T-cell receptor complex)
- CDKN2B (cyclin dependent kinase inhibitor 2B)
- CDKN2D (cyclin dependent kinase inhibitor 2D)
- CEBPA (CCAAT enhancer binding protein alpha)
- CNR1 (cannabinoid receptor 1)
- COL1A1 (collagen type I alpha 1 chain)
- COX4I1 (cytochrome c oxidase subunit 4I1)
- CXCL10 (C-X-C motif chemokine ligand 10)
- CYBB (cytochrome b-245 beta chain)
- CYP11A1 (cytochrome P450 family 11 subfamily A member 1)
- CYP1A1 (cytochrome P450 family 1 subfamily A member 1)
- CYP24A1 (cytochrome P450 family 24 subfamily A member 1)
- CYP27B1 (cytochrome P450 family 27 subfamily B member 1)
- DAD1 (defender against cell death 1)
- EGFR (epidermal growth factor receptor)
- ENSA (endosulfine alpha)
- EPO (erythropoietin)
- ERCC1 (ERCC excision repair 1, endonuclease non-catalytic subunit)
- F7 (coagulation factor VII)
- FKBP1B (FKBP prolyl isomerase 1B)
- GAS6 (growth arrest specific 6)
- GATM (glycine amidinotransferase)
- GCGR (glucagon receptor)
- GIPR (gastric inhibitory polypeptide receptor)
- GNAI2 (G protein subunit alpha i2)
- GNPAT (glyceronephosphate O-acyltransferase)
- GPX1 (glutathione peroxidase 1)
- GSN (gelsolin)
- HAT1 (histone acetyltransferase 1)
- HLCS (holocarboxylase synthetase)
- HMGCL (3-hydroxy-3-methylglutaryl-CoA lyase)
- HMGCR (3-hydroxy-3-methylglutaryl-CoA reductase)
- HMGCS1 (3-hydroxy-3-methylglutaryl-CoA synthase 1)
- HMOX1 (heme oxygenase 1)
- IGF1R (insulin like growth factor 1 receptor)
- IGFBP2 (insulin like growth factor binding protein 2)
- IL15 (interleukin 15)
- IL4 (interleukin 4)
- ITGA2 (integrin subunit alpha 2)
- ITGB1 (integrin subunit beta 1)
- KYNU (kynureninase)
- LEP (leptin)
- LIPG (lipase G, endothelial type)
- LRP6 (LDL receptor related protein 6)
- LTA (lymphotoxin alpha)
- MDM2 (MDM2 proto-oncogene)
- MGMT (O-6-methylguanine-DNA methyltransferase)
- MTHFR (methylenetetrahydrofolate reductase)
- MTOR (mechanistic target of rapamycin kinase)
- NOD2 (nucleotide binding oligomerization domain containing 2)
- NQO1 (NAD(P)H quinone dehydrogenase 1)
- NRF1 (nuclear respiratory factor 1)
- OGG1 (8-oxoguanine DNA glycosylase)
- OGT (O-linked N-acetylglucosamine (GlcNAc) transferase)
- OTC (ornithine transcarbamylase)
- OXCT1 (3-oxoacid CoA-transferase 1)
- PDK2 (pyruvate dehydrogenase kinase 2)
- PDX1 (pancreatic and duodenal homeobox 1)
- PITX2 (paired like homeodomain 2)
- PKLR (pyruvate kinase L/R)
- POR (cytochrome p450 oxidoreductase)
- PPARD (peroxisome proliferator activated receptor delta)
- PPARG (peroxisome proliferator activated receptor gamma)
- PTEN (phosphatase and tensin homolog)
- PTGS2 (prostaglandin-endoperoxide synthase 2)
- PTH (parathyroid hormone)
- RARA (retinoic acid receptor alpha)
- RELA (RELA proto-oncogene, NF-kB subunit)
- RPS6KB1 (ribosomal protein S6 kinase B1)
- SERPINA7 (serpin family A member 7)
- SERPINC1 (serpin family C member 1)
- SFRP1 (secreted frizzled related protein 1)
- SFRP2 (secreted frizzled related protein 2)
- SFTPC (surfactant protein C)
- SLC27A4 (solute carrier family 27 member 4)
- SLC34A1 (solute carrier family 34 member 1)
- SLC6A19 (solute carrier family 6 member 19)
- SLC6A4 (solute carrier family 6 member 4)
- SOD2 (superoxide dismutase 2)
- SPARC (secreted protein acidic and cysteine rich)
- SPP1 (secreted phosphoprotein 1)
- SST (somatostatin)
- SSTR1 (somatostatin receptor 1)
- SSTR2 (somatostatin receptor 2)
- STAR (steroidogenic acute regulatory protein)
- STAT1 (signal transducer and activator of transcription 1)
- STC1 (stanniocalcin 1)
- STC2 (stanniocalcin 2)
- TBXA2R (thromboxane A2 receptor)
- TGFB1 (transforming growth factor beta 1)
- TGFBR2 (transforming growth factor beta receptor 2)
- TNC (tenascin C)
- TNFRSF11B (TNF receptor superfamily member 11b)
- TRIM25 (tripartite motif containing 25)
- TSHB (thyroid stimulating hormone subunit beta)
- TSPO (translocator protein)
- TTPA (alpha tocopherol transfer protein)
- TULP4 (TUB like protein 4)
- TXN2 (thioredoxin 2)
- TYMS (thymidylate synthetase)
- UCP3 (uncoupling protein 3)
- UGT1A1 (UDP glucuronosyltransferase family 1 member A1)
- VCAM1 (vascular cell adhesion molecule 1)
- XBP1 (X-box binding protein 1)
